# hereditary spastic paraplegia 92

Organism: Xenopus tropicalis
Source: Alliance of Genome Resources disease annotations
Evidence codes: IEA electronic annotation

A hereditary spastic paraplegia that has material basis in homozygous or compound heterozygous mutation in the FICD gene on chromosome 12q23.

Associated genes (1):
- ficd (FIC domain containing): implicated via orthology, IEA based on FICD (Hsa)

Identifier: DOID:0070644
Synonyms: autosomal recessive spastic paraplegia 92; SPG92
Parent terms: is a autosomal recessive disease; is a hereditary spastic paraplegia
